Organism: Drosophila melanogaster
Source: FlyBase phenotype annotations (phenotypic class, or the anatomical structure affected)

Genes whose perturbation gives this phenotype (14):
- Abd-B (Abdominal B): Abd-B<unspecified> (cell autonomous, somatic clone) PMID:11152632
- cos (costa): cos<V5> (ventral) PMID:27747421; cos<V1> (ventral) PMID:27747421; cos<V1> (dorsal) PMID:27747421; 1 more
- CTCF (CTCF): CTCF<GE24185> (adult stage) PMID:34311130
- Dll (Distal-less): Dll<14> PMID:10446270; Dll<3> PMID:10446270
- dpp (decapentaplegic): dpp<d2> PMID:6804094; dpp<αTub84B.PG> PMID:27747421; dpp<αTub84B.PZ> PMID:9799432
- dsx (doublesex): dsx<D>; dsx<M>; dsx<T>
- en (engrailed): en<2> PMID:6418586; en<1> PMID:6418586
- ken (ken and barbie): ken<1> PMID:8244010
- oc (ocelliless): oc<otd-YH13> PMID:1425355
- Pka-C1 (Protein kinase, cAMP-dependent, catalytic subunit 1): Pka-C1<B3> PMID:9006081
- ptc (patched): ptc<6D> (dorsal) PMID:27747421
- smo (smoothened): smo<3> (somatic clone) PMID:10446270
- vir (virilizer): vir<ts> (heat sensitive) PMID:28305793
- wg (wingless): wg<Act5C.PS> (ventral) PMID:27747421; wg<Act5C.PS> (dorsal) PMID:27747421

Further genes annotated to more specific terms (3):
- hh (hedgehog)
- sim (single-minded)
- sx (sexcombless)

Phenotype: hypogynium
Female abdominal sternite 8 modified for oviposition (McQueen et al., 2022). It consists of paired chitinous valves (left and right) that are anteriorly connected through the hypogynial anteroventral bridge and it posteriorly surrounds the vulva (McQueen et al., 2022). The ventral margin of each valve is strongly sclerotized and contiguous with the hypogynial anteroventral bridge (McQueen et al., 2022). Each valve carries 11-16 marginal and apical teeth on its outer wall and four trichoid apical sensilla on its inner wall, the ventral most of which is the hypogynial long sensillum (McQueen et al., 2022). The dorsal margin of each valve harbors a mid-dorsal incision (McQueen et al., 2022). An imaginary line connecting the hypogynial long sensillum to the hypogynial mid-dorsal incision delimits the borders between the posterior and anterior lobes of each valve (McQueen et al., 2022). The posterior lobe of each valve carries a posterodorsal pouch (McQueen et al., 2022). The anterior lobes of the hypogynial valves are internally connected by the oviprovector (McQueen et al., 2022).
Identifier: FBbt:00004832
Synonyms: egg-guide; female abdominal sternite 8; female gonopod; ovipositor; oviscape; oviscapt
Parent terms: is a abdominal sternite; is a female-specific anatomical entity; part of adult abdominal segment 8; part of female terminalia
Child terms with annotated genes: hypogynial bristle (8)
